Relations of Homo sapiens TYRP1 in MSigDB transcription factor motif sets, through Pathway Commons

TYRP1 has its expression controlled by CRX; MAX; MYC; PITX2; ZIC1.